periodontal
Homo sapiens, Harmonizome dataset GeneRIF Biological Term Annotations

Set type: biological term
Association: gene-biological term associations from literature-supported statements describing functions of genes
Measurement: association by literature curation

Genes (192):
ADAM17, ADAM28, ADIPOQ, ADM, ADRB3, AKT1, ALPL, ASPN, BDNF, BMP2, BMP4, BMP5, BMP6, BPI, BSG, CAMP, CAV1, CCL13, CCL2, CCL20, CCL3, CCL3L1, CCL3L3, CCL7, CCN2,
CCR6, CD14, CD28, CD36, CDKN1A, CEMP1, CHRNA7, COL1A1, CRP, CTLA4, CTNNB1, CTSB, CTSC, CTSL, CXCL1, CXCL12, CXCL8, DEFA1, DEFA3, DEFB1, DEFB4A, DLX5, DSPP, ECE1, EDN1,
ELANE, ESR1, ESR2, ESRRA, EZH2, F2RL1, FCGR2A, FCGR3A, FCGR3B, FGF2, FGF7, FGFR2, FN1, FOXP3, FUT4, FZD9, GOT1, GSK3B, HBA1, HES1, HEY1, HGF, HMGB1, IFNG, IFNL1,
IGF1, IGF2, IGFBP3, IGFBP6, IL10, IL11, IL12B, IL16, IL17A, IL17F, IL17RA, IL18, IL1A, IL1B, IL1RN, IL22, IL23A, IL23R, IL4, IL6, INHBA, ITGA11, ITGB1, JAG1, JUN,
KDR, LEP, LEPR, LYZ, MAPK1, MAPK14, MAPK3, MAPK8, MAPK9, MEPE, MIR146A, MME, MMP1, MMP13, MMP2, MMP28, MMP3, MMP7, MMP8, MMP9, MPO, MSN, MSX1, MSX2, NAMPT,
NANOG, NAT2, NELL1, NEWENTRY, NFKB1, NOD1, NOD2, NTF4, ODAM, OSM, P2RX7, PCSK9, PDGFB, PDLIM7, PECAM1, PIN1, PLAT, PLAU, PON1, POU5F1, PRTN3, PTGER3, PTGS2, PTHLH, PTK2,
RGS2, RHOA, RIGI, RLN2, RUNX2, SCX, SELE, SELL, SERPINB2, SERPINE1, SHH, SIRT1, SLAMF7, SLC6A4, SLURP1, SOCS3, SOST, SP7, SPARC, SPON1, STAT1, SUV39H1, TGFB1, TGFBI, TIMP1,
TLR2, TLR4, TNF, TNFRSF10D, TNFRSF11A, TNFRSF11B, TNFSF10, TNFSF11, TREM1, TRPA1, TWIST1, TYROBP, UNC50, VDR, VEGFA, WNT5A, XIAP
